# B cell apoptotic process

Organism: Mus musculus
Source: Gene Ontology annotations
Aspect: biological process
Evidence codes: IDA direct assay; IEA electronic annotation; IGI genetic interaction; IMP mutant phenotype; ISO sequence orthology; NAS non-traceable author statement

Any apoptotic process in a B cell, a lymphocyte of B lineage with the phenotype CD19-positive and capable of B cell mediated immunity.

Genes annotated directly (13):
- Bak1 (BCL2-antagonist/killer 1): acts upstream of or within, IGI with Bax (occurs in B cell) PMID:16055554
- Bax (BCL2-associated X protein): acts upstream of or within, IGI with Bak1 (occurs in B cell) PMID:16055554 | involved in, IEA; ISO
- Bcl10 (B cell leukemia/lymphoma 10): acts upstream of or within, IDA PMID:10753917
- Crkl (Crk like proto-oncogene, adaptor protein): acts upstream of or within, IMP PMID:29581031
- Il21 (interleukin 21): involved in, NAS PMID:15494482
- Mir17 (microRNA 17): acts upstream of or within, IGI with Mir18 (occurs in precursor B cell) PMID:18329372; IGI with Mir20a (occurs in precursor B cell) PMID:18329372; IGI with Mir19a (occurs in precursor B cell) PMID:18329372; IGI with Mir19b-1 (occurs in precursor B cell) PMID:18329372; 1 more
- Mir18 (microRNA 18): acts upstream of or within, IGI with Mir20a (occurs in precursor B cell) PMID:18329372; IGI with Mir19a (occurs in precursor B cell) PMID:18329372; IGI with Mir17 (occurs in precursor B cell) PMID:18329372; IGI with Mir19b-1 (occurs in precursor B cell) PMID:18329372; 1 more
- Mir19a (microRNA 19a): acts upstream of or within, IGI with Mir18 (occurs in precursor B cell) PMID:18329372; IGI with Mir20a (occurs in precursor B cell) PMID:18329372; IGI with Mir17 (occurs in precursor B cell) PMID:18329372; IGI with Mir19b-1 (occurs in precursor B cell) PMID:18329372; 1 more
- Mir20a (microRNA 20a): acts upstream of or within, IGI with Mir18 (occurs in precursor B cell) PMID:18329372; IGI with Mir19a (occurs in precursor B cell) PMID:18329372; IGI with Mir17 (occurs in precursor B cell) PMID:18329372; IGI with Mir19b-1 (occurs in precursor B cell) PMID:18329372; 1 more
- Myc (Myc proto-oncogene, bHLH transcription factor): acts upstream of or within, IMP (occurs in B cell; occurs in spleen) PMID:12970677
- Pkn1 (protein kinase N1): acts upstream of or within, IMP PMID:23223530
- Tnfrsf21 (tumor necrosis factor receptor superfamily, member 21): involved in, IMP PMID:12515813
- Traf3ip2 (TRAF3 interacting protein 2): acts upstream of or within, IMP PMID:15485634

Shown not to apply (1):
- Bcl10 : acts upstream of or within, IMP PMID:11163238

Further genes annotated to more specific terms (1):
Nfkbiz

Identifier: GO:0001783
Synonyms: apoptosis of B cells; apoptosis of B lymphocytes; apoptosis of B-cells; apoptosis of B-lymphocytes; B cell programmed cell death by apoptosis; B lymphocyte apoptosis
Parent terms: is a lymphocyte apoptotic process
Child terms with annotated genes: B cell receptor apoptotic signaling pathway (2)
